Polysplenia
Homo sapiens, Human Phenotype Ontology gene annotations

Polysplenia is a congenital disease manifested by multiple small accessory spleens.

Identifier: HP:0001748
Synonyms: Accessory spleens; Multiple accessory spleens; Multiple small spleens
Parent terms: is a Supernumerary spleens

Genes with this phenotype in their diseases (72):
- ACVR2B (activin A receptor type 2B): heterotaxy, visceral, 4, autosomal (OMIM:613751, 1/3)
- BRWD1 (bromodomain and WD repeat domain containing 1): Primary ciliary dyskinesia (ORPHA:244, very rare)
- CCDC39 (coiled-coil domain 39 molecular ruler complex subunit): Primary ciliary dyskinesia (ORPHA:244, very rare); primary ciliary dyskinesia 14 (OMIM:613807, 2/19)
- CCDC40 (coiled-coil domain 40 molecular ruler complex subunit): Primary ciliary dyskinesia (ORPHA:244, very rare)
- CCNO (cyclin O): Primary ciliary dyskinesia (ORPHA:244, very rare)
- CDON (cell adhesion associated, oncogene regulated): holoprosencephaly 11 (OMIM:614226)
- CFAP221 (cilia and flagella associated protein 221): Primary ciliary dyskinesia (ORPHA:244, very rare)
- CFAP298 (cilia and flagella associated protein 298): Primary ciliary dyskinesia (ORPHA:244, very rare)
- CFAP300 (cilia and flagella associated protein 300): Primary ciliary dyskinesia (ORPHA:244, very rare)
- CFAP45 (cilia and flagella associated protein 45): visceral heterotaxy 11 (OMIM:619608, 1/3)
- CFAP74 (cilia and flagella associated protein 74): Primary ciliary dyskinesia (ORPHA:244, very rare)
- CFC1 (cryptic, EGF-CFC family member 1): heterotaxy, visceral, 2, autosomal (OMIM:605376, 1/3)
- CIROZ (ciliated left-right organizer protein containing ZP-N domains): visceral heterotaxy 14 (OMIM:621080, 1/17)
- CLXN (calaxin): ciliary dyskinesia, primary, 53 (OMIM:620642, 1/3); Primary ciliary dyskinesia (ORPHA:244, very rare)
- DAND5 (DAN domain BMP antagonist family member 5): visceral heterotaxy 13 (OMIM:621079, 1/1)
- DAW1 (dynein assembly factor with WD repeats 1): Primary ciliary dyskinesia (ORPHA:244, very rare)
- DNAAF1 (dynein axonemal assembly factor 1): Primary ciliary dyskinesia (ORPHA:244, very rare)
- DNAAF11 (dynein axonemal assembly factor 11): Primary ciliary dyskinesia (ORPHA:244, very rare)
- DNAAF19 (dynein axonemal assembly factor 19): Primary ciliary dyskinesia (ORPHA:244, very rare)
- DNAAF2 (dynein axonemal assembly factor 2): Primary ciliary dyskinesia (ORPHA:244, very rare)
- DNAAF3 (dynein axonemal assembly factor 3): Primary ciliary dyskinesia (ORPHA:244, very rare)
- DNAAF4 (dynein axonemal assembly factor 4): Primary ciliary dyskinesia (ORPHA:244, very rare); primary ciliary dyskinesia 25 (OMIM:615482, 1/12)
- DNAAF5 (dynein axonemal assembly factor 5): Primary ciliary dyskinesia (ORPHA:244, very rare)
- DNAAF6 (dynein axonemal assembly factor 6): Primary ciliary dyskinesia (ORPHA:244, very rare)
- DNAH1 (dynein axonemal heavy chain 1): Primary ciliary dyskinesia (ORPHA:244, very rare)
- DNAH11 (dynein axonemal heavy chain 11): Primary ciliary dyskinesia (ORPHA:244, very rare)
- DNAH5 (dynein axonemal heavy chain 5): Primary ciliary dyskinesia (ORPHA:244, very rare)
- DNAH7 (dynein axonemal heavy chain 7): Primary ciliary dyskinesia (ORPHA:244, very rare)
- DNAH9 (dynein axonemal heavy chain 9): Primary ciliary dyskinesia (ORPHA:244, very rare)
- DNAI1 (dynein axonemal intermediate chain 1): Primary ciliary dyskinesia (ORPHA:244, very rare)
- DNAI2 (dynein axonemal intermediate chain 2): Primary ciliary dyskinesia (ORPHA:244, very rare)
- DNAJB13 (DnaJ heat shock protein family (Hsp40) member B13): Primary ciliary dyskinesia (ORPHA:244, very rare)
- DNAL1 (dynein axonemal light chain 1): Primary ciliary dyskinesia (ORPHA:244, very rare)
- DRC1 (dynein regulatory complex subunit 1): Primary ciliary dyskinesia (ORPHA:244, very rare)
- DRC2 (dynein regulatory complex subunit 2): Primary ciliary dyskinesia (ORPHA:244, very rare)
- DRC4 (dynein regulatory complex subunit 4): Primary ciliary dyskinesia (ORPHA:244, very rare)
- FOXJ1 (forkhead box J1): Primary ciliary dyskinesia (ORPHA:244, very rare)
- FRYL (FRY like transcription coactivator): Pan-Chung-Bellen syndrome (OMIM:621049, 1/1)
- GAS2L2 (growth arrest specific 2 like 2): Primary ciliary dyskinesia (ORPHA:244, very rare)
- GDF1 (growth differentiation factor 1): right atrial isomerism (OMIM:208530)
- GPC3 (glypican 3): Simpson-Golabi-Behmel syndrome (ORPHA:373, occasional); Simpson-Golabi-Behmel syndrome type 1 (OMIM:312870)
- GPC4 (glypican 4): Simpson-Golabi-Behmel syndrome (ORPHA:373, occasional)
- HYDIN (HYDIN axonemal central pair apparatus protein): Primary ciliary dyskinesia (ORPHA:244, very rare)
- LRRC56 (leucine rich repeat containing 56): Primary ciliary dyskinesia (ORPHA:244, very rare)
- MCIDAS (multiciliate differentiation and DNA synthesis associated cell cycle protein): Primary ciliary dyskinesia (ORPHA:244, very rare)
- MEGF8 (multiple EGF like domains 8): Carpenter syndrome (ORPHA:65759, occasional)
- MMP21 (matrix metallopeptidase 21): heterotaxy, visceral, 7, autosomal (OMIM:616749)
- MYCN (MYCN proto-oncogene, bHLH transcription factor): Feingold syndrome type 1 (OMIM:164280)
- NEK10 (NIMA related kinase 10): Primary ciliary dyskinesia (ORPHA:244, very rare)
- NME5 (NME/NM23 family member 5): Primary ciliary dyskinesia (ORPHA:244, very rare)
- NME8 (NME/NM23 family member 8): Primary ciliary dyskinesia (ORPHA:244, very rare)
- NPHP3 (nephrocystin 3): Renal-Hepatic-Pancreatic Dysplasia 1 (OMIM:208540)
- ODAD1 (outer dynein arm docking complex subunit 1): Primary ciliary dyskinesia (ORPHA:244, very rare)
- ODAD2 (outer dynein arm docking complex subunit 2): Primary ciliary dyskinesia (ORPHA:244, very rare)
- ODAD3 (outer dynein arm docking complex subunit 3): Primary ciliary dyskinesia (ORPHA:244, very rare)
- ODAD4 (outer dynein arm docking complex subunit 4): Primary ciliary dyskinesia (ORPHA:244, very rare)
- OFD1 (OFD1 centriole and centriolar satellite protein): Primary ciliary dyskinesia (ORPHA:244, very rare)
- RAB23 (RAB23, member RAS oncogene family): RAB23-related Carpenter syndrome (OMIM:201000); Carpenter syndrome (ORPHA:65759, occasional)
- RFWD3 (ring finger and WD repeat domain 3): Fanconi anemia, complementation group W (OMIM:617784, 1/1)
- RPGR (retinitis pigmentosa GTPase regulator): Primary ciliary dyskinesia (ORPHA:244, very rare)
- RSPH1 (radial spoke head component 1): Primary ciliary dyskinesia (ORPHA:244, very rare)
- RSPH3 (radial spoke head 3): Primary ciliary dyskinesia (ORPHA:244, very rare)
- RSPH4A (radial spoke head component 4A): Primary ciliary dyskinesia (ORPHA:244, very rare)
- RSPH9 (radial spoke head component 9): Primary ciliary dyskinesia (ORPHA:244, very rare)
- SPAG1 (sperm associated antigen 1): Primary ciliary dyskinesia (ORPHA:244, very rare)
- SPEF2 (sperm flagellar and cilia associated 2): Primary ciliary dyskinesia (ORPHA:244, very rare)
- STK36 (serine/threonine kinase 36): Primary ciliary dyskinesia (ORPHA:244, very rare)
- TTC12 (tetratricopeptide repeat domain 12): Primary ciliary dyskinesia (ORPHA:244, very rare)
- WDR35 (WD repeat domain 35): cranioectodermal dysplasia 2 (OMIM:613610)
- YARS1 (tyrosyl-tRNA synthetase 1): neurologic, endocrine, and pancreatic disease, multisystem, infantile-onset 2 (OMIM:619418, 1/2)
- ZIC3 (Zic family zinc finger 3): heterotaxy, visceral, 1, X-linked (OMIM:306955, 2/5)
- ZMYND10 (zinc finger MYND-type containing 10): Primary ciliary dyskinesia (ORPHA:244, very rare)
